Organism: Homo sapiens
Source: miEAA, miRWalk GO mature

microRNAs (11):
- hsa-miR-365a-3p
- hsa-miR-98-5p
- hsa-miR-1-3p
- hsa-miR-124-3p
- hsa-miR-155-5p
- hsa-miR-335-5p
- hsa-miR-484
- hsa-let-7a-5p
- hsa-miR-454-5p
- hsa-miR-181c-5p
- hsa-miR-26a-5p

microRNA set: GO0051024 positive regulation of immunoglobulin secretion
